colony appearance: normal (sodium)
Candida albicans SC5314, Candida Genome Database phenotype annotations

Parent terms: is a colony appearance: normal

Genes whose perturbation gives this phenotype (1):
- CNH1 (Cnh1p): null, heterozygous diploid, classical genetics PMID:10832630
